microRNA set: AAGUUCU
Species: Mus musculus
Database: miEAA, miRBase Seed family mature

microRNAs (2):
mmu-miR-148a-5p, mmu-miR-148b-5p
